Phenotype: abolished microtubule attachment to spindle pole body
Species: Schizosaccharomyces pombe
Database: PomBase single-locus phenotype annotations
Description: A cell phenotype observed in the vegetative growth phase of the life cycle in which the spindle pole body is not attached to any interphase cytoplasmic microtubules; as a result, the microtubules are not connected to the nucleus. Normally, the spindle pole body is attached to at least one cytoplasmic microtubule bundle.
Identifier: FYPO:0004613
Synonyms: abolished microtubule attachment to spindle pole body during vegetative growth; cytoplasmic microtubules absent from mitotic spindle pole body; cytoplasmic microtubules detached from spindle pole body; interphase microtubules detached from nucleus; interphase microtubules detached from spindle pole body; SPB detached from cytoplasmic microtubules
Parent terms: is a abnormal mitotic spindle pole body morphology

Genes whose perturbation gives this phenotype (2):
- alp4 (gamma tubulin complex GCP2 subunit Alp4): alp4-1891 (unknown, Not assayed or wild type, microscopy) PMID:15772152
- mto1 (gamma tubulin complex linker Mto1): mto1delta (deletion, microscopy) PMID:15772152
